GO term: myosin binding
Species: Candidozyma auris
Database: Gene Ontology annotations
Description: Binding to a myosin; myosins are any of a superfamily of molecular motor proteins that bind to actin and use the energy of ATP hydrolysis to generate force and movement along actin filaments.
Identifier: GO:0017022
Parent terms: is a cytoskeletal protein binding
Child terms with annotated genes: myosin I binding (1)
Aspect: molecular function
Evidence codes: IEA electronic annotation

Genes annotated directly (2):
- B9J08_001971: enables, IEA
- CJI97_002156: enables, IEA

Further genes annotated to more specific terms (1):
- B9J08_000897
